NRAP
Homo sapiens, miEAA, NPInter mature

microRNAs (13):
hsa-miR-3156-5p, hsa-miR-541-3p, hsa-miR-762, hsa-miR-101-3p, hsa-miR-551b-3p, hsa-miR-759, hsa-miR-452-3p, hsa-miR-654-3p, hsa-miR-590-3p, hsa-miR-944, hsa-miR-4314, hsa-miR-340-3p, hsa-miR-656-3p
